cyanoquinoline 11
Homo sapiens, Probes & Drugs

Targets (12):
- CYP3A4 (cytochrome P450 family 3 subfamily A member 4): biochemical pActivity 5.05
- EGFR (epidermal growth factor receptor): biochemical pActivity 5.74; cellular pActivity 5.75
- IKBKB (inhibitor of nuclear factor kappa B kinase subunit beta): biochemical pActivity 4.14
- MAP3K8 (mitogen-activated protein kinase kinase kinase 8): biochemical pActivity 7.81
- MAPK14 (mitogen-activated protein kinase 14): biochemical pActivity 4.95
- MAPKAPK2 (MAPK activated protein kinase 2): biochemical pActivity 4.36
- MMP3 (matrix metallopeptidase 3): cellular pActivity 5.64
- PRKACA (protein kinase cAMP-activated catalytic subunit alpha): biochemical pActivity 4.4
- PRKACB (protein kinase cAMP-activated catalytic subunit beta): biochemical pActivity 4.4
- PRKACG (protein kinase cAMP-activated catalytic subunit gamma): biochemical pActivity 4.4
- PRKCA (protein kinase C alpha): biochemical pActivity 4.63
- SRC (SRC proto-oncogene, non-receptor tyrosine kinase): biochemical pActivity 4.7
